Organism: Xenopus laevis
Source: Alliance of Genome Resources disease annotations
Evidence codes: IEA electronic annotation

Associated genes (4):
- polg.L (polymerase (DNA) gamma, catalytic subunit L homeolog): implicated via orthology, IEA based on POLG (Hsa)
- slc25a4.L (solute carrier family 25 member 4 L homeolog): implicated via orthology, IEA based on SLC25A4 (Hsa)
- slc25a4.S (solute carrier family 25 member 4 S homeolog): implicated via orthology, IEA based on SLC25A4 (Hsa)
- twnk.L (twinkle mtDNA helicase L homeolog): implicated via orthology, IEA based on TWNK (Hsa)

Further genes annotated to more specific terms (13):
polg2.L rrm1.S tk2.L polg2.S dguok.L rnaseh1.L dguok.S dna2.S rrm2b.S rrm1.L top3a.L rnaseh1.S tk2.S

Disease: chronic progressive external ophthalmoplegia
A mitochondrial myopathy characterized by weakness of extraocular muscles, usually evident from bilateral ptosis and/or ophthalmoplegia, that has material basis in mitochondrial DNA deletions.
Identifier: DOID:12558
Synonyms: CPEO; Graefe's disease; Graefe disease; Mitochondrial Ocular Myopathy; ocular muscular dystrophy; Ocular Myopathy of Von Graefe Fuchs
Parent terms: is a ophthalmoplegia; is a mitochondrial myopathy
Child terms with annotated genes: autosomal dominant progressive external ophthalmoplegia with mitochondrial DNA deletions 2 (2); autosomal dominant progressive external ophthalmoplegia with mitochondrial DNA deletions 5 (1); autosomal dominant progressive external ophthalmoplegia with mitochondrial DNA deletions 6 (1); autosomal dominant progressive external ophthalmoplegia with mitochondrial DNA deletions 3 (1); autosomal dominant progressive external ophthalmoplegia 1 (1); autosomal dominant progressive external ophthalmoplegia with mitochondrial DNA deletions 4 (2); Progressive External Ophthalmoplegia with Mitochondrial DNA Deletions, Autosomal Recessive (10)
